# distended abdomen

Organism: Mus musculus (genes given as human orthologs)
Source: Harmonizome dataset MPO Gene-Phenotype Associations
Set type: phenotype
Association: gene-phenotype associations from phenotyping studies of knockout mice
Measurement: association by various assays depending on phenotype

Distention of the abdomen. (Human Phenotype Ontology, HP_0003270)

Genes (61):
- ACAN (aggrecan)
- AEBP2 (AE binding protein 2)
- AGPAT2 (1-acylglycerol-3-phosphate O-acyltransferase 2)
- AQP2 (aquaporin 2)
- ARL3 (ARF like GTPase 3)
- BICC1 (BicC family RNA binding protein 1)
- BNC2 (basonuclin zinc finger protein 2)
- CDKN1C (cyclin dependent kinase inhibitor 1C)
- CELSR3 (cadherin EGF LAG seven-pass G-type receptor 3)
- CFTR (CF transmembrane conductance regulator)
- CHRNA3 (cholinergic receptor nicotinic alpha 3 subunit)
- CPAP (centrosome assembly and centriole elongation protein)
- CREB3L2 (cAMP responsive element binding protein 3 like 2)
- CYS1 (cystin 1)
- DLG1 (discs large MAGUK scaffold protein 1)
- DLX2 (distal-less homeobox 2)
- DLX5 (distal-less homeobox 5)
- EPHA1 (EPH receptor A1)
- FAM20C (FAM20C golgi associated secretory pathway kinase)
- FECH (ferrochelatase)
- FES (FES proto-oncogene, tyrosine kinase)
- FEZF1 (FEZ family zinc finger 1)
- FOXD1 (forkhead box D1)
- FOXF2 (forkhead box F2)
- FOXP3 (forkhead box P3)
- GAD1 (glutamate decarboxylase 1)
- GLG1 (golgi glycoprotein 1)
- GPC3 (glypican 3)
- HOXA2 (homeobox A2)
- HOXA3 (homeobox A3)
- HOXA5 (homeobox A5)
- ISL2 (ISL LIM homeobox 2)
- ITPKB (inositol-trisphosphate 3-kinase B)
- KIT (KIT proto-oncogene, receptor tyrosine kinase)
- LGR5 (leucine rich repeat containing G protein-coupled receptor 5)
- LPIN1 (lipin 1)
- MCOLN1 (mucolipin TRP cation channel 1)
- NAGLU (N-acetyl-alpha-glucosaminidase)
- NMNAT2 (nicotinamide nucleotide adenylyltransferase 2)
- NPHP3 (nephrocystin 3)
- NPR2 (natriuretic peptide receptor 2)
- OTX1 (orthodenticle homeobox 1)
- PAX9 (paired box 9)
- PKD1 (polycystin 1, transient receptor potential channel interacting)
- PLVAP (plasmalemma vesicle associated protein)
- PRDM16 (PR/SET domain 16)
- PRRX1 (paired related homeobox 1)
- RELB (RELB proto-oncogene, NF-kB subunit)
- RET (ret proto-oncogene)
- RFX6 (regulatory factor X6)
- SCARB2 (scavenger receptor class B member 2)
- SIM2 (SIM bHLH transcription factor 2)
- SLC35D1 (solute carrier family 35 member D1)
- SMAD3 (SMAD family member 3)
- SOX18 (SRY-box transcription factor 18)
- SOX9 (SRY-box transcription factor 9)
- STK11 (serine/threonine kinase 11)
- TCOF1 (treacle ribosome biogenesis factor 1)
- TLX2 (T cell leukemia homeobox 2)
- TP63 (tumor protein p63)
- ZEB1 (zinc finger E-box binding homeobox 1)

Link: http://www.informatics.jax.org/searches/Phat.cgi?id=MP:0001270
